Organism: Rattus norvegicus
Source: Alliance of Genome Resources disease annotations
Evidence codes: IEA electronic annotation

Associated genes (1):
- Qdpr (quinoid dihydropteridine reductase): implicated via orthology, IEA based on QDPR (Hsa)

Disease: BH4-deficient hyperphenylalaninemia C
A tetrahydrobiopterin (BH4)-deficient hyperphenylalaninemia that is characterized by hyperphenylalaninemia, depletion of the neurotransmitters dopamine and serotonin, and progressive cognitive and motor deficits and that has material basis in homozygous or compound heterozygous mutation in the QDPR gene, which encodes an enzyme involved in the salvage pathway for BH4, on chromosome 4p15.
Identifier: DOID:0081130
Synonyms: DHPR DEFICIENCY; DIHYDROPTERIDINE REDUCTASE DEFICIENCY; Dihydropteridine Reductase Deficiency Disease; HPABH4C; HYPERPHENYLALANINEMIA, TETRAHYDROBIOPTERIN-DEFICIENT, DUE TO DHPR DEFICIENCY; QDPR DEFICIENCY
Parent terms: is a autosomal recessive disease; is a tetrahydrobiopterin (BH4)-deficient hyperphenylalaninemia; is a phenylketonuria
